NONMMUG031418
Mus musculus, miEAA, NPInter mature

microRNAs (8):
mmu-miR-1224-5p mmu-miR-143-3p mmu-miR-18a-5p mmu-miR-18b-5p mmu-miR-31-5p mmu-miR-409-3p mmu-miR-452-3p mmu-miR-665-3p
